GO term: small nucleolar ribonucleoprotein complex assembly
Species: Arabidopsis thaliana
Database: Gene Ontology annotations
Description: The aggregation, arrangement and bonding together of proteins and a snoRNA to form a small nucleolar ribonucleoprotein (snoRNP) complex.
Identifier: GO:0000491
Synonyms: snoRNP assembly
Parent terms: is a protein-RNA complex assembly
Child terms with annotated genes: box C/D snoRNP assembly (4); box H/ACA snoRNP assembly (1)
Aspect: biological process
Evidence codes: IMP mutant phenotype

Genes annotated directly (1):
- NUFIP (GATA zinc finger protein): acts upstream of or within, IMP PMID:21261762

Further genes annotated to more specific terms (5):
- AT1G71430 (uncharacterized protein)
- AT3G49830 (P-loop containing nucleoside triphosphate hydrolases superfamily protein)
- AT4G28820 (HIT-type Zinc finger family protein)
- NAF1 (nuclear assembly factor 1)
- RIN1 (P-loop containing nucleoside triphosphate hydrolases superfamily protein)
